Organism: Homo sapiens
Source: DISEASES (Jensen lab), knowledge channel; confidence from 1 to 5

Genes annotated directly: confidence 4, UniProtKB-KW (16):
COL6A1 INPP5K DPM3 GIPC1 CHKB ITGA7 GMPPB GOSR2 DPM2 COL12A1 GGPS1 COL6A2 COL6A3 BET1 DPM1 TRIP4

Genes annotated directly: confidence 5, MedlinePlus | confidence 4, UniProtKB-KW (15):
POMT2, LARGE1, POMT1, RXYLT1, POMGNT2, POMGNT1, FKRP, LAMA2, B3GALNT2, CRPPA, DAG1, B4GAT1, POMK, FKTN, LMNA

Term: ICD10:G712
